microRNA set: Ocular Motility Disease
Species: Homo sapiens
Database: miEAA, HMDD precursor

microRNAs (1):
- hsa-mir-27b
